metanephric capsule specification
Homo sapiens, Gene Ontology annotations

The regionalization process in which the identity of the metanephric capsule is specified. Identity is considered to be the aggregate of characteristics by which a structure is recognized.

Identifier: GO:0072267
Parent terms: is a renal capsule specification; is a pattern specification involved in metanephros development; part of metanephric capsule formation
Aspect: biological process
Evidence codes: IEA electronic annotation; ISS sequence or structural similarity

Genes annotated directly (1):
- FOXD1 (forkhead box D1): involved in, ISS; IEA
